Organism: Homo sapiens
Source: Enrichr library Jensen TISSUES
Set type: genes or proteins expressed in a tissue or cell type
Resource: http://tissues.jensenlab.org/

Genes (10):
SSX4, FMR1NB, SSX1, TLE1, GAB1, SSX2B, HEATR3, FZD10, SSX4B, TBC1D25

Gene list: Synovial_sarcoma_cell
